# resistance to chemicals: normal (sodium arsenite)

Organism: Saccharomyces cerevisiae S288C
Source: Saccharomyces Genome Database phenotype annotations

Genes whose perturbation gives this phenotype (2):
- ARR1 (Arr1p): overexpression, classical genetics PMID:9234670
- ARR2 (Arr2p): overexpression, classical genetics PMID:9234670

Parent terms: is a resistance to chemicals: normal
